HOXC13 (Homo sapiens): relations recorded in MSigDB transcription factor motif sets

HOXC13 has its expression controlled by CEBPB; CEBPD; ESR1; ESRRA; FOXA1; MAZ; MYC; MYCN; NR1H4; NR2F2; NR6A1; OR5I1; PAX4; PAX5; PITX2; SF1; SMAD1; SP1; STAT4; STAT5A; TEAD1; VDR.